Organism: Sus scrofa
Source: Gene Ontology annotations
Aspect: molecular function
Evidence codes: IEA electronic annotation; ISS sequence or structural similarity

Genes annotated directly (1):
- MDH1 (malate dehydrogenase 1): enables, ISS; IEA

GO term: (2R)-hydroxyphenylpyruvate reductase [NAD(P)H] activity
Catalysis of the reaction: (2R)-2-hydroxy-3-(4-hydroxyphenyl)propanoate + NAD(P)+ = 3-(4-hydroxyphenyl)pyruvate + NAD(P)H + H+.
Identifier: GO:0047995
Parent terms: is a (2R)-2-hydroxyacid dehydrogenase (NAD+) activity
